Relations of Homo sapiens DMAC2L in curated interaction databases, through Pathway Commons

DMAC2L interacts with ATP5F1A (IntAct) [PMID 19688755]; ATP5F1B (IntAct) [PMID 19688755]; ATP5F1C (IntAct) [PMID 19688755]; ATP5F1D (IntAct) [PMID 19688755]; ATP5ME (IntAct) [PMID 19688755]; ATP5MF (IntAct) [PMID 19688755]; ATP5MG (IntAct) [PMID 19688755]; ATP5PB (IntAct) [PMID 19688755]; ATP5PD (IntAct) [PMID 19688755]; ATP5PF (IntAct) [PMID 19688755]; CCL4 (IntAct/BioGRID) [PMID 28514442, 33961781]; DDX39A (BioGRID) [PMID 32393512]; EVX2 (IntAct/BioGRID) [PMID 32296183]; HNF4A (BIND) [PMID 14988562]; ING3 (IntAct/BioGRID) [PMID 26496610]; KIF2A (IntAct/BioGRID) [PMID 26496610]; KLC3 (IntAct/BioGRID) [PMID 26496610]; KLHL38 (IntAct/BioGRID) [PMID 32296183]; LLGL2 (IntAct/BioGRID) [PMID 26496610]; MAX (BIND) [PMID 12808131]; MFSD4A (IntAct/BioGRID) [PMID 28514442, 33961781]; MYC (BIND) [PMID 12808131]; MYH13 (IntAct/BioGRID) [PMID 26496610]; MYO5C (IntAct/BioGRID) [PMID 26496610]; PPIA (IntAct/BioGRID) [PMID 26496610].
DMAC2L interacts with RNASEH2B (IntAct/BioGRID) [PMID 26496610]; SPINK2 (IntAct/BioGRID) [PMID 28514442, 33961781]; TAF1 (BIND) [PMID 12808131]; THOC2 (IntAct/BioGRID) [PMID 26496610]; TRMT2A (IntAct/BioGRID) [PMID 28514442, 33961781].